granulocyte-macrophage progenitor cell (GMP), bonemarrow pelvis
Homo sapiens, Human Reference Atlas ASCT+B tables

Located in: Bone marrow
Organ: bonemarrow pelvis
References: DOI: 10.1038/ni.1889

Gene markers (5):
- MPO (myeloperoxidase)
- CALR (calreticulin)
- CD34 (CD34 molecule)
- CLEC11A (C-type lectin domain containing 11A)
- AZU1 (azurocidin 1)

Protein markers (9):
CD123lo, CD135+, CD14-, CD16-, CD3-, CD34+, CD38+, CD45RA+, CD56+
